Transcription factor: Sry (sex determining region of Chr Y)
Organism: Mus musculus
Source: TFLink, small- and large-scale evidence

Targets (2):
- Wt1 (WT1 transcription factor)
- Sox9 (SRY (sex determining region Y)-box 9)
